Gene set: Rotator cuff (capsule) sprain
Species: Homo sapiens
Database: Enrichr library PheWeb 2019
Set type: genes mapped to variants associated with a trait
Resource: http://pheweb.sph.umich.edu/

Genes (26):
SETBP1, PKNOX2, MBOAT2, JHY, APOBEC3B, RBFOX1, ZNF385D, PTPRT, PLXNC1, STK26, RNF144A, RFC1, DCLK2, OVOL2, CTC-236F12.4, TBC1D23, NUDT10, PAK5, AEBP2, CCDC85A, FRRS1L, EML5, ELP1, DLX6, SEM1,
SH3D19
